# Choriocarcinoma

Organism: Homo sapiens
Source: DisGeNET, all sources
Class: Neoplastic Process

Score 0.1 to 0.3 (7):
TP53, CYP19A1, FGFR3, HLA-G, KIT, STK11, BCL10

Score below 0.1, mostly text-mined (424):
EGF, LGALS1, CD274, EGFR, ERV3-1, ABCG2, CGB5, CGB3, CSH1, CSH2, LIF, POU5F1, STAT3, VEGFA, ERVW-1, HSD17B7, CGB8, AKT1, ALPG, APRT, CGA, CTNNB1, ETS2, FLT1, HLA-A,
HSD11B2, HSD17B1, IFNG, IGF2, LEP, MDM2, MFAP1, MMP2, TNF, TFPI2, HPSE, DHRS11, HSD17B13, ADM, AFP, ALPP, CDKN1C, CSF1R, EPHB2, ESR1, GH2, HIF1A, HLCS, LNPEP, SMAD3,
PGF, PIK3CA, PIK3CB, PIK3CD, PIK3CG, MAPK1, PTEN, SLC5A5, TEAD1, USP7, FBXW8, CYCS, POU5F1P3, POU5F1P4, ANXA5, B2M, BCL2, BDNF, ZNHIT2, CASP3, CASP9, CAT, CD1D, CELP, CRH,
CSF1, DAB2, DHFR, EDNRB, ERBB2, F2R, FGF2, FGF7, GUCA1A, HTC2, LCN2, EPCAM, MAPT, MCL1, MMP9, ABCC1, MYC, PEG3, ABCB1, PPARG, MAPK3, PTN, RNU1-4, RPE65, RXRA,
SLC22A4, STAT5A, TERC, TFAP2A, TGFB1, TIMP3, UVRAG, VDR, DOC2A, TP63, CHST3, JAKMIP2, SLC23A2, CIB2, CKAP4, MGAT4A, SGSM3, HOPX, STOX1, H19, MALAT1, ABO, ADA, PLIN2, JAG1,
AGT, AHR, ALPI, ANG, APC, AIRE, BIRC2, BIRC3, XIAP, AREG, ASCL2, ATHS, CEACAM1, BMP2, BRAF, ZFP36L2, TSPO, CALB1, CALCA, CALR, CASP8, CASP10, CAV1, CCNB1, CCND2,
CD9, CD34, CD44, CD47, CDH11, CDKN1B, CDKN2A, CFTR, CHGB, CLIC1, CMA1, CCR1, CCR5, CSF2, CSF3, CSNK1D, VCAN, CTLA4, CYP1B1, CYP2B6, CYP11A1, DIO2, DLD, DLX3, DLX4,
DNASE1, DNMT1, EDN1, EDN2, EDNRA, ENG, ENPEP, EPAS1, ERBB3, ERBB4, F8, FABP3, FDX1, FGF4, FGF8, FGFR1, FGFR2, FOXC2, NR5A1, GAPDH, NR6A1, MSTN, GH1, GJA5, GNRHR,
CMKLR2, GPER1, HGF, HIC1, HLA-C, HLA-E, HMMR, HMOX1, HPRT1, HSD3B1, HSPA4, HSPA5, HSPB1, HSPB2, HTR2A, HTR4, IAPP, IFIT3, IFNA1, IFNA2, IFNA13, IFNB1, IGF1, IL1B, IL1R1,
IL4, IL6, CXCL8, IL11, IL13, INHA, INSL4, INSR, ITGB1, JAK2, KDR, KLRC1, KRT8, KRT18, KRT19, LASP1, LDLR, LIFR, LRP1, CYP4F3, TACSTD2, MARCKS, MAN2A1, MDM4, MET,
MGAT3, CIITA, MRC1, MSH3, MTX1, MUC1, NFIL3, NME1, OLR1, PAEP, SERPINB2, PAK1, PAK2, PDGFA, PDGFRB, ENPP3, PGR, PITX2, PKM, HTRA1, RARRES1, RASA1, RELA, RFC2, RORA,
RPS6KA3, S100A11, SATB1, CCL2, SDC1, CXCL12, SDHC, SET, SFRP2, SRSF1, SLC2A3, SLC3A2, SLC16A1, SLC22A3, SLC22A5, SLPI, SOX2, SPP1, STAT1, STAT5B, SYT1, TERT, NR2F2, TGFA, TIMP1,
TIMP2, TNFRSF1A, TP53BP2, TTR, VASP, EZR, PAX8, CXCR4, ARHGEF5, PSCA, NR4A3, SLC7A5, COIL, MIA, CUL1, GCM1, AKR1C3, CFLAR, HDAC3, SQSTM1, SLC5A6, HSPB3, ANGPTL1, ATP6V0D1, SLC16A4,
SLC16A3, PLAA, ATG5, CUL7, ZEB2, ABCB6, ACTR1A, ARFRP1, CALCRL, FST, PITRM1, PDPN, IGF2BP1, EBP, NES, PPP1R13L, CCL27, PGRMC1, C1QL1, APOBEC2, TMED2, STIP1, FERMT2, PIM2, MGAT4B,
PHB2, DKK1, TBC1D9, JMJD6, PPP1R13B, BRMS1, ATRNL1, BBC3, PDCD4, SULT1B1, PDLIM3, MCAT, IGHV1-12, MCTS1, LGALS13, DNMT3L, NOP53, PARD6A, ZBTB7A, HDL3, RIN2, AKIRIN2, NAT10, MEG3, HIF1AN,
GKN1, RETN, STARD7, ACKR3, SALL4, ZNF248, WDR48, SUGP1, GATAD1, SELENOK, VSIR, ERAP2, GORASP1, WNK1, LIN28A, NANOG, ASRGL1, CD276, HM13, SPATA9, MAGT1, PROK1, MCM8, KISS1R, MIR503HG,
RSPO3, AP5B1, LINC00261, PLAC4, IMMP1L, NLRP7, TRIML2, KIF7, LIN28B, MIR141, MIR199B, MIR204, MIR21, MIR211, MIR34A, PIM3, MIR196B, MIR451A, MIR495, KRT8P3, LINC00629, CMKLR2-AS, H3P7, H3P10

UMLS: C0008497
